Separation Anxiety Disorder
Homo sapiens, DisGeNET, all sources

UMLS: C0003477
Class: Mental or Behavioral Dysfunction

Score 0.3 or more (1):
- DRD4 (dopamine receptor D4)

Score below 0.1, mostly text-mined (12):
- ARSA (arylsulfatase A)
- OXTR (oxytocin receptor)
- TSPO (translocator protein)
- PHOBS (Phobia, specific)
- CHGA (chromogranin A)
- ACE (angiotensin I converting enzyme)
- GAD1 (glutamate decarboxylase 1)
- GNB3 (G protein subunit beta 3)
- GTF2I (general transcription factor IIi)
- OPRM1 (opioid receptor mu 1)
- ATF7IP (activating transcription factor 7 interacting protein)
- NAA50 (N-alpha-acetyltransferase 50, NatE catalytic subunit)
